Set: PPP1CA
Species: Homo sapiens
Database: Harmonizome dataset DEPOD Substrates of Phosphatases
Description: protein phosphatase 1, catalytic subunit, alpha isozyme. The protein encoded by this gene is one of the three catalytic subunits of protein phosphatase 1 (PP1). PP1 is a serine/threonine specific protein phosphatase known to be involved in the regulation of a variety of cellular processes, such as cell division, glycogen metabolism, muscle contractility, protein synthesis, and HIV-1 viral transcription. Increased PP1 activity has been observed in the end stage of heart failure. Studies in both human and mice suggest that PP1 is an important regulator of cardiac function. Mouse studies also suggest that PP1 functions as a suppressor of learning and memory. Three alternatively spliced transcript variants encoding different isoforms have been found for this gene. [provided by RefSeq, Jul 2008] (NCBI Entrez Gene Database, 5499)
Link: http://www.koehn.embl.de/depod/showp.php?gene=PPP1CA
Set type: phosphatase
Association: substrate-phosphatase associations from curation of literature and protein informatics databases
Measurement: association by data aggregation

Genes (43):
AHCYL1 AKT1 AURKA AXIN1 BAD BRCA1 CAD CAMK2A CAMK2G CASP2 CASP9 CDC25C CDK9 CEP250 EIF2AK2 EIF2S1 GAD1 GAD2 H2AX IKZF1 LMNB1 MAPT MBP NCOR1 NOS3
PARD3 POLD3 PPP1CA PRKCA PRKCB PRKCD PRKD1 PTK2 PTPN7 RAF1 RB1 RYR1 SMO STK3 STK4 TNNI3 TNNT2 TP53
